Synaptic term: synaptic vesicle budding from endosome
Species: Homo sapiens
Database: SynGO expert annotations, shown on human orthologs
Identifier: GO:0016182
Parent terms: under synaptic vesicle endosomal processing

Genes annotated directly (4):
- AP1G1 (adaptor related protein complex 1 subunit gamma 1): (Cultured neurons, RNAi / shRNA, Wide-field fluorescence) PMID 22539861
- AP1S2 (adaptor related protein complex 1 subunit sigma 2): (Cultured neurons, Genetic transformation, Electron Microscopy, Optical physiology) PMID 20203623
- AP3D1 (adaptor related protein complex 3 subunit delta 1): (Cultured neurons, RNAi / shRNA, Wide-field fluorescence) PMID 22539861; (Non-neuronal tissue, Cell-free system, Genetic transformation, Antibody, radioisotope assay evidence) PMID 11588176
- BTBD8 (BTB domain containing 8): (Cultured neurons, RNAi / shRNA, Antagonist / agonist, Electron Microscopy, Confocal) PMID 29262337
